Organism: Homo sapiens
Source: Enrichr library Rummagene transcription factors
Set type: gene sets mined from supplementary tables of open-access papers
Resource: https://rummagene.com/

Genes (42):
TMEM132C MAGI2 ELF1 GPR158 RBMS3 LSAMP PDE4D CACNA1C PARD3B COL4A6 PRKG1 IMMP2L CACNA1A PSPC1 DCP1B DMD ATXN1 THSD7B CDH23 AGAP1 CSMD1 ANK3 CNBD1 PRKN SGCD
FAF1 TP53 COL4A1 DLG2 PTEN DCC NTN1 INPP4B BNC2 PTCHD1 PALLD ARID5B MACROD2 DPP10 ATRX IL1RAPL1 PTPRT

Gene list: PMC8302638-41467 2021 24677 MOESM4 ESM.xlsx-S3 LMS SV-Unnamed 2 TP63
Study: PMC8302638
